proteolysis (GO:0006508)
Danio rerio, FishEnrichr library GO Biological Process 2018

Set type: genes annotated to a Gene Ontology biological process

Genes (51):
enpep, si:dkeyp-50d11, si:ch211-276a23, cpa4, mipepa, si:dkey-269i1, capn1a, hm13, cela1.6, si:ch211-106j24, zgc:103438, cpvl, capn1b, bmp1a, prss16, cts12, scpep1, capn2a, LOC100333521, yme1l1a, trhde, ela3l, hgfb, LOC103908930, cela1.4,
capn2b, thop1, bace2, cpa2, zgc:174855, ctss2, cpxm1b, cela1.1, si:ch211-122f10, prcp, lgmn, lonp2, si:dkey-183k8, plaua, yme1l1b, si:dkey-239j18, zgc:171509, zgc:154142, zgc:162184, zgc:92313, LOC560023, cpxm1a, hp, plaub, cpa1,
zgc:114200
